# autosomal dominant intellectual developmental disorder 47

Organism: Homo sapiens
Source: Rat Genome Database disease ontology annotations
Evidence codes: IAGP association of genotype and phenotype

An autosomal dominant intellectual developmental disorder that has material basis in heterozygous mutation in the STAG1 gene on chromosome 3q22.

Genes annotated directly (1):
- STAG1 (STAG1 cohesin complex component): IAGP from ClinVar; IAGP from OMIM; IAGP from ClinVar PMID:25741868; 1 more

Identifier: DOID:0080238
Synonyms: autosomal dominant mental retardation 47; INTELLECTUAL DISABILITY, AUTOSOMAL DOMINANT 47; MRD47; STAG1-RELATED CONDITION
Parent terms: is a autosomal dominant intellectual developmental disorder
